# Esomeprazole Action Pathway

Organism: Mus musculus
Source: PathWhiz, Enrichment Map gene sets
Note: members projected from human orthologs

Genes (9):
- Cckbr (cholecystokinin B receptor)
- Chrm3 (cholinergic receptor, muscarinic 3, cardiac)
- Gast (gastrin)
- Sstr4 (somatostatin receptor 4)
- Ca1 (carbonic anhydrase 1)
- Sst (somatostatin)
- Atp4a (ATPase, H+/K+ exchanging, gastric, alpha polypeptide)
- Atp4b (ATPase, H+/K+ exchanging, beta polypeptide)
- Hrh2 (histamine receptor H2)

Identifier: PW000315
